GO term: CCR4-NOT complex binding
Species: Gallus gallus
Database: Gene Ontology annotations
Description: Binding to a CCR4-NOT complex.
Identifier: GO:1905762
Parent terms: is a protein-containing complex binding
Aspect: molecular function
Evidence codes: IBA biological aspect of ancestor; IEA electronic annotation

Genes annotated directly (4):
- HELZ (helicase with zinc finger): enables, IEA
- GARRE1 (granule associated Rac and RHOG effector 1): enables, IBA; IEA
- MARF1 (meiosis regulator and mRNA stability factor 1): enables, IBA
- RC3H1 (ring finger and CCCH-type domains 1): enables, IEA
